microRNA set: Hnrnpul2
Species: Mus musculus
Database: miEAA, miRTarBase mature

microRNAs (6):
- mmu-miR-1192
- mmu-miR-3065-5p
- mmu-miR-338-5p
- mmu-miR-421-3p
- mmu-miR-495-3p
- mmu-miR-7b-5p
